Organism: Canis lupus familiaris
Source: Gene Ontology annotations
Aspect: biological process
Evidence codes: IBA biological aspect of ancestor; IEA electronic annotation

Genes annotated directly (1):
- PROK1 (prokineticin 1): involved in, IBA; IEA

Genes annotated directly: involved in, IEA (8):
- BMPR2 (bone morphogenetic protein receptor type 2)
- CD34 (CD34 molecule)
- DLG1 (discs large MAGUK scaffold protein 1)
- ERN1 (endoplasmic reticulum to nucleus signaling 1)
- PROK2 (prokineticin 2)
- TEK (TEK receptor tyrosine kinase)
- THAP1 (THAP domain containing 1)
- THAP10 (THAP domain containing 10)

Further genes annotated to more specific terms (4):
- NRARP (NOTCH regulated ankyrin repeat protein)
- BMP4 (bone morphogenetic protein 4)
- ITGB1BP1 (integrin subunit beta 1 binding protein 1)
- BMPER (BMP binding endothelial regulator)

GO term: endothelial cell proliferation
The multiplication or reproduction of endothelial cells, resulting in the expansion of a cell population. Endothelial cells are thin flattened cells which line the inside surfaces of body cavities, blood vessels, and lymph vessels, making up the endothelium.
Identifier: GO:0001935
Parent terms: is a epithelial cell proliferation
Child terms with annotated genes: blood vessel endothelial cell proliferation involved in sprouting angiogenesis (4)
